Gene set: TG(20:4(5Z,8Z,11Z,14Z)/20:4(8Z,11Z,14Z,17Z)/22:4(7Z,10Z,13Z,16Z))
Species: Homo sapiens
Database: Harmonizome dataset HMDB Metabolites of Enzymes
Link: http://www.hmdb.ca/metabolites/HMDB54289
Set type: metabolite
Association: protein-metabolite associations by manual literature curation
Measurement: association by literature curation

Genes (34):
- APOE (apolipoprotein E)
- LIPG (lipase G, endothelial type)
- CEL (carboxyl ester lipase)
- LPL (lipoprotein lipase)
- LIPE (lipase E, hormone sensitive type)
- P4HB (prolyl 4-hydroxylase subunit beta)
- PNLIPRP2 (pancreatic lipase related protein 2 (gene/pseudogene))
- DGAT1 (diacylglycerol O-acyltransferase 1)
- PNLIPRP1 (pancreatic lipase related protein 1)
- CD36 (CD36 molecule (CD36 blood group))
- MOGAT2 (monoacylglycerol O-acyltransferase 2)
- LIPA (lipase A, lysosomal acid type)
- CES1 (carboxylesterase 1)
- LIPF (lipase F, gastric type)
- APOA4 (apolipoprotein A4)
- CPT2 (carnitine palmitoyltransferase 2)
- MOGAT3 (monoacylglycerol O-acyltransferase 3)
- MOGAT1 (monoacylglycerol O-acyltransferase 1)
- CPT1A (carnitine palmitoyltransferase 1A)
- PNLIP (pancreatic lipase)
- CPT1B (carnitine palmitoyltransferase 1B)
- PNPLA4 (patatin like domain 4, phospholipase and triacylglycerol lipase)
- APOB (apolipoprotein B)
- PNPLA3 (patatin like domain 3, 1-acylglycerol-3-phosphate O-acyltransferase)
- MTTP (microsomal triglyceride transfer protein)
- APOC3 (apolipoprotein C3)
- MGLL (monoglyceride lipase)
- CETP (cholesteryl ester transfer protein)
- APOA5 (apolipoprotein A5)
- DGAT2 (diacylglycerol O-acyltransferase 2)
- PLB1 (phospholipase B1)
- SLC27A1 (solute carrier family 27 member 1)
- LIPC (lipase C, hepatic type)
- APOA1 (apolipoprotein A1)
